# PMC2936296__F2

Organism: Homo sapiens
Source: Harmonizome dataset PFOCR Pathway Figure Associations 2023
Set type: pathway

RIG-I signalling pathway (Pathway Figure Optical Character Recognition, )

Genes (9):
- ATG12 (autophagy related 12)
- MAVS (mitochondrial antiviral signaling protein)
- MAF (MAF bZIP transcription factor)
- RALA (RAS like proto-oncogene A)
- TEK (TEK receptor tyrosine kinase)
- MAK (male germ cell associated kinase)
- RELA (RELA proto-oncogene, NF-kB subunit)
- TH (tyrosine hydroxylase)
- TRA (T cell receptor alpha locus)

Study: PMC2936296
Link: https://pfocr.wikipathways.org/figures/PMC2936296__F2.html
